Organism: Danio rerio
Source: Gene Ontology annotations
Aspect: cellular component
Evidence codes: IBA biological aspect of ancestor

Genes annotated directly (2):
- cacng6b: part of, IBA
- cacng1b: part of, IBA

GO term: L-type voltage-gated calcium channel complex
A type of voltage-dependent calcium channel responsible for excitation-contraction coupling of skeletal, smooth, and cardiac muscle. 'L' stands for 'long-lasting' referring to the length of activation.
Identifier: GO:1990454
Parent terms: is a voltage-gated calcium channel complex; part of T-tubule
